# IZ in posterior parahippocampal cortex

Organism: Homo sapiens
Source: Harmonizome dataset Allen Brain Atlas Prenatal Human Brain Tissue Gene Expression Profiles
Set type: tissue
Association: gene-tissue associations by differential expression of gene across tissues
Measurement: gene expression by microarray

High expression (1046):
LRRC30, TFAP2E, BOLA1, RETNLB, FTL, ZBED10P, GATA2, NFAM1, PTPN23, CT47B1, GDPD4, ADGRF1, C9orf163, UTY, FHIP2B, EDF1, ZBED11, OR6K3, CHRND, CACNG1, RPS14, DDT, UBA52, RPL28, SEC14L3,
LINC00652, GUCA2B, PRAF2, RPS29, CLEC2A, RPL23AP53, BAALC-AS2, FBXL8, RPS26P11, TTTY15, SNRPD2, HLA-F-AS1, RPL29P2, GLTPD2, TNFRSF13C, RPS10, RPS2, RPL23A, ELFN2, RPL36, SHANK2, RTP5, SSR4, TCEA2, ELOB,
BBLN, RPL29, GGN, RPL38, LARGE2, KRTAP5-8, P2RX7, KRTAP13-1, ZBTB7A, TPPP2, ZNF621, PPDPF, PCSK4, COBL, SUPT16H, HELB, CNR2, NLRP6, TNFSF13, UQCRHP2, LOC388242, KIF1A, RPS15, SAMD10, SLC6A5,
VHRT, ITK, PTRHD1, HCN2, NOXA1, CLCN6, GSX1, LINC00174, SLAMF9, LOC100288908, RPS28, SLC25A6, APOBEC3A, LINC00942, NANOS3, MCF2L, RPL18AP3, NPBWR2, USP54, WFDC13, TAF4, CLDN2, PANX2, HELZ2, KRTAP5-1,
RPL12, OR1L3, GPT, RPS9, CORT, FLJ43681, OSBPL7, RTEL1, ZNF280B, THPO, EQTN, MYO19, GPHB5, TOMM7, GAS5, SPPL2C, RPL19, SLC35A2, ARHGAP42, SWSAP1, RPL23AP7, PROKR1, CDIPTOSP, DLGAP3, MYL6B,
RPL35, RPL32, PHOX2A, FPR3, IL17REL, NKX2-8, ORM2, SUCNR1, KCNMB1, SLC39A14, RTL5, XRCC3, FOXQ1, MOGAT2, ZNF704, HMGXB4, RPL21P44, LOC100287430, FLJ38576, SPACA3, C20orf141, RGSL1, LEFTY2, ORM1, MCCD1,
RCOR2, MEP1A, RAB3IL1, MMP7, HIPK4, MAU2, LOC389607, KRTAP1-3, PFDN5, ZACN, HHLA1, CENATAC, LARP1BP1, GLIS1, FAU, KIFC2, EIF3K, PIK3CG, ZNF699, GGT3P, PATL1, CRYGD, FTH1, SEC31B, FTMT,
LRRN4CL, RPL37A, TAT, GAB4, SLC16A1, RPL13A, MIR155HG, SPATA31H1, TLR9, RPS27A, EPHB4, CD79A, DTNB, RPL37, VGLL3, TMEM201, SHANK2-AS3, OR2T8, KPRP, OR5K3, NRG4, CCM2L, PARVB, UBXN6, LOC645166,
DNAAF8, VCX, CYP1B1-AS1, PLXNB3, MUCL1, SEC61A1, GGT2P, RPL22, RPS2P32, FLJ13224, MAGEA2, TRAF1, CPLX3, TNRC6C, SST, MYL3, TPO, SCP2D1, RPS10P7, VCX2, CHCT1, RPL7A, TAS2R9, OR8S1, HTRA4,
GAMT, SOCS7, CHPF, FOXH1, CCL17, CSN1S2AP, FKRP, LYLDT1, STKLD1, TAS2R1, OSGIN1, OR14I1, C20orf144, LOC284926, STYXL2, RPL14, IL22RA1, LOC401242, STRA6, DAB2IP, SNORD81, OR2T12, TTTY14, LRRC37A16P, NDUFB11,
FTH1P20, FLACC1, LCE2B, OR10K1, ADGB, HIC2, MS4A12, SLC10A2, GLMP, PCDHB1, CNNM1, OR4A16, LINC01144, RPL10A, FLJ33534, SRARP, GAPDH, MAFA, FBXO10, CILP2, LIF, LOC338667, TGM5, EPB41L4A-AS1, RPL18,
TAF3, BEGAIN, TMPRSS11E, GAGE6, LOC389199, PRDM12, LOC729173, UPK3A, KCNK5, P2RX3, TAS2R50, TRABD2A, SAA2, PARGP1, CEACAM20, LOC648771, RPL24, VCX3A, KLF3-AS1, THTPA, COL26A1, PLA2G15, AP2A1, NDOR1, PIWIL2,
KMT2A, CRCT1, FOXE1, OTUD7A, DEFB107B, NOL6, TBC1D29P, ARC, RPS18, RPS19, LEMD2, CLEC16A, NCR2, MGAT1, RPS5, TCF7L1, OR2T33, NR5A2, CSH2, OR10C1, MAB21L2, MCAT, NACA2, LCE1A, ALX4,
DPH7, WHRN, CEACAM16, RPSAP52, GAGE12J, RPL21, CLDN6, STARD8, APOC4, PRR27, ATP5ME, FA2H, HS6ST2, FLT4, CUTA, NACA, ARGLU1, NOPCHAP1, DMP1, MYO1H, PADI4, RPS11, ZFAS1, EEF1G, IL27,
RACK1, RPL39, GPR31, RPL13AP6, CCL22, C19orf67, UFC1, SMR3B, RPS23, RTKN, METTL24, SCGB1A1, DIRC1, MYMK, OR52L1, SNHG12, TRABD, EEF1B2, RAVER1, OPTC, AXDND1, MUC3A, OXLD1, LOC643441, AGER,
FAM138F, MEFV, GMEB2, OR10G4, RCSD1, SNRPD2P1, TAC3, AKR1D1, CNOT3, TMEM238, IQUB, VESTAR, MUC2, ADGRF2P, SULT1C3, MYG1, PHGR1, DUX4L15, CES3, RPL13AP5, LMX1A, OTC, ZNF598, SKOR1, SNHG29,
LOC401021, CCDC86, ATP6V0E2, TRIM8, VSIG1, CYP2D6, TUBA1B, KRT83, HHLA2, CBLC, RPSA, TMEM213, FAM47B, TEX19, CCDC163, SMG7, IRF1, KRTAP5-10, PIWIL4, AFP, CD151, DEFB114, PIP, PCDHGA12, APOA4,
TDRG1, LTC4S, B4GALNT2, CD4, RAPSN, DEFB123, AGRP, SCAF1, FAM53A, PHF21A, ITGA5, KISS1R, AARS2, PCDHGC5, LOC440173, PKP1, TMC3, MIA2, PKN2, TEX9, RADIL, ZNF575, LOC148430, CST6, POLR2I,
OR13J1, JPH2, GPRC5A, UTRN, GARIN1A, FUZ, CYP4F2, LOC728673, CIDECP1, KAT7, CLEC1A, TTTY7, LDHB, GPSM1, STOML3, KISS1, COL20A1, SCARF2, UTS2R, WFDC11, MEF2D, TTLL3, OR1E1, MEOX1, RPL26,
C12orf57, NDUFB10, NDUFB4, RNF216, RPL3, AFDN-DT, ADGRE2, OR5T2, TAB1, MIR646HG, DUOXA1, LCE1B, DNAI1, ACCSL, TBC1D2, IL3RA, ALPK3, SLAMF8, SUPT6H, LARS2, GNRHR, CCDC9B, C11orf86, NEUROG3, CBX1,
CCR9, PCDHB3, KRTAP2-3, COX6B1, SFSWAP, SLC7A5, ZCCHC24, TNXB, SLC28A3, AKR7A2P1, FLJ36848, NACA4P, MTND4P12, CSNK1D, IL18BP, FBRSL1, LINC02897, POLR1HASP, CTRB2, CPN1, RPS4Y1, RPS27, CACNA1I, ZNF157, AMOTL2,
TAS2R60, CASQ2, DGAT1, MRPL41, LOC100129455, IRF2BPL, ZNF205, CALR, CDKN1B, GPR153, CTAGE6, DCDC2B, SAFB, CSPG4, LAMB2P1, TAF10, LARGE1, CYLC2, SFTPA1, CCL24, LOC441124, TPT1, LHX6, GIMAP1, PCP2,
MAMDC4, RPS17, DEFB104A, ATXN1L, PPFIBP2, ZNF280A, TRIM54, LINC01558, RPL13, HOXC5, LTBP4, KCNQ2, CIROZ, SRP14P1, GPR151, KLHL20, HMX3, PTMS, GRPR, PEAK1, ZNF683, CYB5R3, TPRXL, SRRM5, RCVRN,
LOC729887, LINC01001, IHO1, TMEM151A, INSYN2B, CASC3, USE1, IDO2, MAS1, TNK2, MAFB, ZBTB9, UGT3A1, BPIFA3, MAL, ATP5F1EP2, LOC401131, SPRR2A, AZGP1, EIF3H, FBXO34, MTSS2, MFRP, MYOZ3, ZFP3,
GFRAL, NAA10, PAXIP1-AS2, ARSH, POM121L12, PCDHGB4, RHOG, CX3CR1, KLF2, TMEM40, H1-7, ZBTB7C-AS2, PMPCB, WDR83OS, NEU4, FLJ42627, MYH4, SPACA7, UGT8, AOAH, SIRPB1, KCNK16, UGT2B10, WFIKKN1, FAM110D,
PIK3AP1, RBMY1A3P, PCDH12, GDPD3, KRT79, SOX10, OR7C2, SCN8A, KRTAP27-1, PHETA2, APOL3, LMOD1, FAM24B, KDM8, TRIM49B, SUSD3, CCDC73, CRB2, KCNJ3, SFI1, GRIP2, GZMM, DLEC1, ZNF236, TRIM40,
GJA8, PDCL2, BTF3, NSFP1, TCAM1P, CRPPA, MYH14, DEFB128, CBY3, KRTAP10-10, TAAR8, TM6SF2, WDR38, LOC730234, BUD23, OTUD6A, RPL7, HGC6.3, TSSK3, DNMT3A, TMEM256, BEST4, ZKSCAN4, LINC01002, CCIN,
TRIM63, ILDR2, GPR75, HDGF, PXDNL, OPRM1, UXT, FOXI3, SCGB2A2, MC3R, TMEM92, RPL26L1, WFDC3, RDH16, ITIH1, SLC25A21, IL25, TAF5L, SMCR8, RHPN1, SLC5A3, BET1L, CLEC9A, SPRED2, CD7,
LGI3, TMEM119, CACNA1S, PXYLP1, CASZ1, PCDHGC3, NPHS2, KRTAP4-1, PDILT, LOC730268, ZC3H6, SPRR2E, PHF8, NOS1AP, RPP25, OMP, ITGA3, IBA57, H1-9P, ATOX1, FCRL5, BAZ2A, APCDD1L, NRTN, FITM1,
CPLX1, SPINDOC, PLEKHN1, DPP4, MFSD2A, RANGAP1, RNASEK, IL2RG, PCYT1A, FLJ38379, SLC16A8, TMEM258, RPL13AP20, ODAM, LINC01061, ATP5F1D, MRPL48, ZNF341, LARS1, SYT2, PKD1, RSPRY1, STK10, ELAPOR1, WDR37,
FOXD3, TLX1NB, ALX3, MNMIP1, C8orf74, LCN6, LRRC41, DLX3, NICOL1, CDH24, ADRA2C, ADAMTS20, NHLRC4, RIPOR3, RPS4X, YWHAH-AS1, LOC100131564, APBA3, EVX2, ANKRD11, SH2B2, SBK1, PGAP2, KRTAP3-1, CD33,
ZNF785, TRIM29, HBG2, LINC02875, SMPX, CTAG2, FBRS, AMPD2, LCE2A, UGT3A2, KCNK15, MGC45800, CYTL1, DMWD, CASP4, OR4D6, ZNF841, RPL35A, TAS2R46, GOLGA2P5, MLXIPL, DRP2, LBX1, FKBP15, LSR,
SOX15, PON1, ADM2, RNF44, ITIH4, OR11H1, PARP10, ZKSCAN8, SLC52A1, COX6A1, COL19A1, EZHIP, KCNV2, CD200R1, KRT85, CGB5, LOC440292, TCF23, UNC45B, CBARP, MACF1, COL6A3, CYSLTR1, GBP7, LHFPL3,
NKX2-5, WASHC2C, ANKRD2, SCLT1, CIMIP7, GVINP1, ARX, MICAL2, SF3A2, R3HDM4, TNRC18, SNHG5, CCL13, TMIGD1, LOC100132658, OTOF, LCN2, DNAI2, GPR17, NUTM2E, FAM110B, NIBAN2, TNF, GPSM3, KLHDC7A,
ZNF284, CACNA1A, AJM1, RPL36A, TMEM273, GIGYF1, DPPA3P2, CASP5, GOLGA8EP, RPS4Y2, CBFA2T2, ETV4, PLCXD2, STAG3L1, GPR132, VSTM2B, OR11H6, EME2, TRPV6, NPVF, CILP, EGR1, GAS2L2, LOC100132644, GRXCR2,
MGAT5, NOTCH3, NLRC3, AOC1, OR8D2, RPP21, FFAR2, EHD3, ELF2, LOC100130264, FUT3, NOS3, MAD1L1, TBXA2R, KRT71, SDR16C6P, CD226, ZNF787, C3P1, YBX1, PCDHGC4, MAGEB4, FNBP4, CD2, SPINK7,
RBBP9, CBFA2T3, NBPF3, FAM215A, SLURP1, ZBTB26, PCK1, LCE2D, NUMBL, OR5L2, STK35, VWA3A, MCM3AP, FAM110C, LCE1D, TCEAL4, KRTAP10-1, KLK2, ZNF398, GASK1A, ARHGAP25, CFAP100, TDRD10, ZFPM1, RRP1B,
GPIHBP1, PCDHB12, C1QTNF7, RBM33, PPBPP1, TLX3, DAXX, MAGEA12, CASKIN1, PRG2, NXF3, YBEY, ZSCAN21, GDNF, LRCH3, TEX56P, ZNF202, CDKN2A, CDSN, NSG1, EPSTI1, CHRNG, MS4A14, FHIT, TTLL7,
TXNDC2, WDR43, LRIT2, RPL36AL, YWHAG, GPR150, PLA2G2D, TCIRG1, LINC00917, TDRD6, KRTAP10-6, ZNF580, CYP11B1, PODN, NUP210L, LOC441268, LONP1, BMX, VPS37D, RNF168, XIST, CD300C, ZFR2, ADAM29, NOTUM,
ODAD1, ZC3H4, PROP1, BICRA, TRPV1, IL12B, AQP2, CAPN3, ETV2, KAT6A, FBL, LINC00670, NPIPB15, DNLZ, XPNPEP2, LOC643630, LCE1C, TAS2R31, DCAF8L2, PARP3, ARNT2, CIDEC, PARD6G-AS1, TMSB10, RPS8,
MAFF, MYO9B, PRSS57, ABCC11, GDF2, UNC93B5, BEST3, MC4R, AMBP, KIAA1217, LBX2-AS1, RHPN2P1, NAA60, TMEM177, SYCP2L, SPATA31D1, NEU2, GPHA2, ST6GALNAC1, POLRMT, CHTF18, PRR21, CASKIN2, DCAKD, SPATA31F3,
CREB3L1, GNGT1, WASL, LINC00687, LCE5A, PTPRB, OR2T6, XAB2, KRTAP9-2, SRRM4, KRIT1, RNF40, CLCF1, TSPEAR, LYVE1, MFSD2B, WAS, ITIH5, OR6K2, GML, KRT14

Low expression (548):
JAK2, GGPS1, ZNF615, SLC35B4, RALGPS1, RBBP4, PIGG, CCDC126, HSPA4L, SLC25A51, SLC25A51P1, DNAJB9, PCYOX1, TMEM161B, SIKE1, NUBPL, MISO1, TMEM182, SRFBP1, AOPEP, RPEL1, ZFP69, HIGD1A, UPRT, ERMP1,
CAPN7, TAF11, ARL6IP1, ANK2, LANCL1, DPY30, UBE2A, RHOQP3, PCMT1, TYW2, MOCS2, GPHRB, DERL1, SLC38A6, TMEM62, SLC25A40, TRDMT1, UBE2J1, CNOT7, ARV1, UBE2NL, FNTA, VMP1, KNCN, AUH,
RYK, MAP3K6, DNAJA2, RDH13, TOR3A, SUSD1, PPP2R1B, CEP63, RUFY3, PIGY, PSMC2, ARF4, RAB10, WDR53, EGLN1, REXO2, SLC25A46, NMD3, SUMO3, UBE2W, RNF121, MINPP1, AKIRIN1, ERLEC1, GTF3C4,
NDUFS1, DNTTIP2, MTFMT, TXNDC9, SPHAR, PPP2R2A, SCAMP1, VRK3, ATP5MC3, TUBE1, SLC25A52, IFT57, ZNG1E, LINC00339, SERAC1, ZDHHC6, SEC22C, KNG1, UAP1, ARSK, ACAT2, LOC100130691, ZNF674, ZNF471, YWHAQ,
TRMT1L, PSMA4, MLH1, BCAS4, NOAZFP, LINC01278, APPBP2, KANSL2, RBM45, MAP3K2, PURG, ATP6V1B2, RNF217, GET1, RHOU, SLC35F5, USP46, DCAF17, PRKAR2A, DDX50, ANAPC13, ENTPD7, NIPSNAP3A, C7orf57, NUP155,
VKORC1L1, AHCYL2, RAB7A, TMEM70, SOCS6, HSPE1, MPHOSPH6, UBAC2, PHOSPHO2, CRBN, QNG1, TMEM135, UBLCP1, CEP170P1, SEC24B, GTPBP4, GPATCH2, FN3K, SLC7A5P2, TICAM2, FASTKD1, DTD2, CCT4, RHNO1, RNF11,
NEK1, LMBRD2, PODNL1, CIAO1, ATP6V1D, RHOT1, HSPA8, CAB39, RPAP3, HINT1, BLTP2, TAB2, ZNF23, TMEM231, LYPD8, PICALM, FAM185A, LYSMD3, FBXW2, MIPEP, ZNF449, PLPP1, ANKHD1, IMMP2L, GLT8D2,
TRAFD1, DDHD1, AVL9, GSKIP, GGH, SGTB, STARD7, CHCHD4, SERP1, SOAT1, SLC13A1, PSMA3, SLC2A10, POLR3F, BTD, SLC25A26, GOLGA7, RPE, TUG1, STARD3NL, PFN2, BST1, RAB12, GTPBP10, TSPAN3,
SLC71A1, C5orf15, FLVCR1, MTFR1L, ASPH, CTSO, GNL2, POT1, RGPD8, FNDC3A, RMDN2, TCTN1, TM7SF3, ENTPD4, SERPINC1, SYTL1, ZC2HC1C, PNMA1, MARCHF1, DHX58, TPMT, WDFY3-AS2, PEX11A, POLK, TRIM37,
COPS5, CCDC43, CTAGE15, CNOT9, SEC23A, ZNF658, LRRC40, COMMD8, ZNF287, COPS4, PSMC6, TM2D2, ZNF432, MARS2, TOMM70, SENP7, NIPSNAP3B, GK3, RAD1, TMEM116, SUGCT, CCT5, XPNPEP3, NSMCE2, ASCC3,
SLC16A6, DHCR7, H3P6, PGBD1, ACAP2, LOC644006, UBE2V2, CRK, RPRD1A, TAF9, NUDT6, YOD1, INTS4P1, ZMYND12, AGPAT5, MRPL44, GON7, COQ3, CCT2, SACS, UTP14A, DENND1B, MZT1, HCCS, ERGIC2,
DPAGT1, CPSF6, PPP2CA, STRAP, RNASEH1, ZNF599, ZNF696, MMGT1, SLC4A8, NGLY1, VAMP4, ARMC10, COPS2, RAB11A, CTAGE10P, HEMK2, SARAF, SCCPDH, UBQLN1, PSMB1, ZC3H15, CANX, CCNYL1, CLN3, SDE2,
GOLT1B, PCGF6, GSDME, ETF1, PYROXD1, SMIM14, NAA20, FAM8A1, HSD17B7, CTNNBIP1, IL23A, ZNF229, RAB5IF, TIMM17A, GINS1, SLC3A1, CYRIB, ACER3, KIAA1586, HYDIN, WASHC2A, PDCD10, TMEM165, AGL, NBPF4,
FAM135A, PMS1, INTS8, JKAMP, SNX30, MTIF2, EEF1A1P9, FUNDC1, CACHD1, SPAG1, MTREX, RAP1A, DCPH1, PPP4R3B, KIFBP, PRKAG1, GTF2I, C1D, WDFY1, FIP1L1, CCPG1, DIABLO, MVK, RBM24, IFT52,
MTCH1, RNFT1, MORF4L1, CTSL3P, SPIN1, DNAJC10, SLC35E4, ZCWPW2, BTBD3, ABCA6, DNAJA1, DBNL, EAPP, MKKS, CNIH1, RNF13, BTBD10, PSMA1, TBC1D12, ATP5F1C, PPM1A, MICU2, MTERF3, CASC2, RAB18,
ARL8B, PIGS, PTPRK, GTF2E1, COA5, ERG28, PDHX, ARFGEF1, SMIM8, SEC62, DDX1, PSMD13, ARF6, ZRANB3, SLC16A6P1, COX11, DDX56, BRCC3, CAPZA2, MST1R, GABPA, STX18, FBXO48, EIF1AX, XPC,
DYNC2LI1, STAT5A, FTCDNL1, GLOD4, ANKRD13C, PIK3CA, PIGH, KPNA3, LOC344382, RNF14, FAM218A, SHQ1, GTF2E2, VIRMA, UBXN11, KRCC1, METTL21A, CDC16, C3orf52, TMEM126B, TBC1D19, TAS2R7, TTC4, NXPE3, DSG1,
LSM1, COL24A1, PSMA6, FBXO11, COPS8, ZNF252P, ACTR3, P4HA1, MCFD2, SNAPC3, MYLK4, METRNL, OAZ1, ZBED4, TMED1, NBEAL2, KYAT3, S100PBP, GMFB, SLC66A3, FER, NUDT15, GLRX3, TMEM263, RAB3GAP1,
PPP2CB, MSMO1, CCZ1B, TYW1B, OOEP, TADA1, INSIG1, ST20-AS1, PSPC1, RBP5, DYNC1LI1, ZNF347, TCTA, ADO, ICE1, TMEM17, C1DP3, SAMTOR, MRPL3, RCBTB2, SPACA6, FGD2, ARMC10P1, TRPC4AP, ITGA9,
TSC22D2, GLO1, ATAD1, MRPS28, PSMF1, FBXL9P, ERP44, RWDD3, C10orf88, LINC00896, VIT, CCNDBP1, BNC1, CMPK1, NARS1, LOC440434, NMNAT1, PCDHA13, RAB21, ZNF420, WDR11, PSMD14, ZNF610, ZNG1F, SNX6,
TMC1, ZNF19, SIRPG, ADAT2, NME8, KCMF1, TXNRD1, MYH15, SDHCP2, NIPA1, MAPK6, AP1AR, CDS2, AMACR, STK36, NIP7, MLYCD, DNAH9, LOC643923, CEP68, MRFAP1L1, ZNF44, MINDY3, AFF4, TSEN2,
SC5D, CRY1, SHOC2, RWDD2A, WDSUB1, TPPP, PPIP5K1, MAP7, LCTL, PTP4A1, PBDC1, SLC49A4, UROD, PDCD4-AS1, UBXN2A, ERO1A, IMPA1, MOCS3, PIK3C2A, SMPD2, ACAA1, ABCA9, API5
